# laminin-3B32 trimer

Organism: Sus scrofa
Source: Gene Ontology annotations
Aspect: cellular component
Evidence codes: IEA electronic annotation

A laminin complex composed of alpha3B, beta3 and gamma2 polypeptide chains.

Genes annotated directly (3):
- LAMC2 (laminin subunit gamma 2): part of, IEA
- LAMB3 (laminin subunit beta 3): part of, IEA
- LAMA3 (laminin subunit alpha 3): part of, IEA

Identifier: GO:0061801
Synonyms: laminin 3B32 complex; laminin-5B complex
Parent terms: is a laminin trimer
